Organism: Drosophila melanogaster
Source: GTRD 18.06
Method: at least one ChIP-seq meta-cluster of the factor in the promoter, -1000 to +100 bp from the transcription start site

Bound genes (1472):
14-3-3zeta, 140up, AANATL7, Abca3, Abi, Ac78C, Acat1, Acbp1, ACOX1, Acsf2, Act5C, Ada3, Adck1, Aef1, Afg3l2, Afti, Agps, alc, Alg3, Alh, alien, alpha-Man-Ib, alphaCOP, Als2, amon,
AMPdeam, Amun, Ank2, anox, AP-1mu, aph-1, app, APP-BP1, apt, Aptx, ArfGAP3, Argk1, ArgRS-m, Arl1, Arl5, Arl8, Arp3, Arp5, Art3, Art8, aru, Asator, ASPP, asRNA:CR11538, asRNA:CR43257,
asRNA:CR43481, asRNA:CR44031, asRNA:CR44293, asRNA:CR44340, asRNA:CR44382, asRNA:CR44390, asRNA:CR44429, asRNA:CR44512, asRNA:CR44866, asRNA:CR44892, asRNA:CR44960, asRNA:CR44996, asRNA:CR45281, asRNA:CR45682, asRNA:CR45804, asRNA:CR45908, asRNA:CR45928, asRNA:CR45999, asRNA:CR46104, Atet, Atf3, Atg17, Atg18a, Atg2, Atg4b,
Atg8a, Atg9, Atpalpha, ATPsynE, Aven, ball, Bap60, barc, bark, bbg, BBIP1, bbx, bcd, Bdp1, Bem46, ben, Best1, beta4GalNAcTB, betaggt-I, betaTub56D, Bgb, bgcn, bic, bif, bigmax,
bin3, blw, Boot, bowl, Brf, brk, brm, Brms1, brwl, Btk, Bug22, Bulli, bves, C1GalTA, C901, Ca-alpha1T, cact, Cad96Cb, cag, CAH3, CalpB, caly, cana, CAP, CBP,
Cbp20, Cchl, Cdc16, Cdk1, Cdk12, Cds, ced-6, CenG1A, CG10068, CG10077, CG10098, CG10147, CG10165, CG10214, CG10237, CG10338, CG10343, CG10375, CG10376, CG10383, CG10413, CG10418, CG10435, CG10467, CG10479,
CG10527, CG10555, CG10600, CG10602, CG10628, CG10660, CG10694, CG10738, CG10747, CG10802, CG10804, CG10898, CG10958, CG10984, CG1105, CG11089, CG11151, CG11168, CG11247, CG11248, CG11267, CG11309, CG11357, CG1142, CG11593,
CG11723, CG11755, CG11857, CG11964, CG11970, CG12016, CG12024, CG12091, CG12093, CG12096, CG12099, CG12118, CG12194, CG12241, CG12299, CG12301, CG12316, CG12321, CG1236, CG12402, CG12643, CG1271, CG1275, CG12868, CG12935,
CG12942, CG13016, CG13018, CG13097, CG13101, CG13126, CG13185, CG13339, CG13390, CG13392, CG13501, CG13531, CG1354, CG13605, CG13631, CG13671, CG13689, CG13807, CG13850, CG13876, CG13887, CG13901, CG13919, CG13921, CG13933,
CG14100, CG14174, CG14207, CG14314, CG14352, CG14434, CG14435, CG14610, CG14636, CG14645, CG14671, CG14711, CG14757, CG14762, CG14882, CG14965, CG14968, CG15019, CG15111, CG15118, CG15120, CG15237, CG15390, CG15771, CG15784,
CG15927, CG1602, CG1607, CG1628, CG1635, CG1640, CG1662, CG16812, CG17075, CG17129, CG17221, CG17260, CG17271, CG17294, CG17328, CG17574, CG17726, CG1774, CG17778, CG17816, CG17834, CG1785, CG17896, CG1792, CG17977,
CG17982, CG1812, CG18128, CG18178, CG1827, CG18428, CG18476, CG18480, CG18549, CG18622, CG18661, CG1888, CG1907, CG1943, CG1965, CG2004, CG2100, CG2211, CG2246, CG2258, CG2540, CG2608, CG2656, CG2698, CG2816,
CG2865, CG2921, CG2924, CG2930, CG2993, CG3009, CG30122, CG3032, CG30411, CG31038, CG3104, CG31145, CG31174, CG31368, CG31381, CG31431, CG31550, CG31638, CG3165, CG31689, CG31789, CG31808, CG31855, CG31875, CG31886,
CG32022, CG32075, CG32085, CG32100, CG32115, CG32137, CG32176, CG32196, CG32243, CG32264, CG32267, CG32452, CG32687, CG32767, CG32808, CG32856, CG32982, CG33080, CG33116, CG33169, CG33170, CG33229, CG3348, CG33695, CG33792,
CG33946, CG34056, CG34126, CG34140, CG34195, CG3420, CG34231, CG34242, CG3434, CG34348, CG3437, CG34417, CG3552, CG3588, CG3609, CG3625, CG3698, CG3740, CG3744, CG3792, CG3817, CG3909, CG4042, CG4101, CG4116,
CG4199, CG42232, CG42258, CG42260, CG42268, CG42307, CG42353, CG42360, CG42361, CG42374, CG42379, CG42380, CG42381, CG4239, CG42394, CG42524, CG42542, CG42637, CG42671, CG42837, CG4294, CG4297, CG43102, CG4313, CG43293,
CG43295, CG43345, CG43346, CG4338, CG43658, CG43736, CG44286, CG4440, CG44569, CG44838, CG4496, CG4497, CG45064, CG45065, CG45089, CG45101, CG4558, CG4586, CG4593, CG46311, CG4645, CG4658, CG4707, CG4709, CG4743,
CG4766, CG4820, CG4829, CG4860, CG4887, CG4911, CG4942, CG5001, CG5065, CG5068, CG5096, CG5098, CG5131, CG5171, CG5180, CG5199, CG5254, CG5439, CG5535, CG5554, CG5611, CG5757, CG5805, CG5815, CG5846,
CG5910, CG5916, CG5953, CG6051, CG6178, CG6204, CG6415, CG6511, CG6550, CG6565, CG6805, CG6833, CG6928, CG6962, CG6966, CG7006, CG7071, CG7083, CG7099, CG7148, CG7183, CG7208, CG7218, CG7300, CG7330,
CG7379, CG7394, CG7484, CG7536, CG7601, CG7632, CG7639, CG7656, CG7668, CG7694, CG7737, CG7744, CG7747, CG7806, CG7810, CG7841, CG7849, CG7943, CG7950, CG7988, CG8004, CG8034, CG8036, CG8043, CG8067,
CG8079, CG8132, CG8135, CG8142, CG8152, CG8188, CG8202, CG8209, CG8298, CG8306, CG8320, CG8353, CG8360, CG8372, CG8389, CG8419, CG8420, CG8441, CG8490, CG8526, CG8531, CG8778, CG8788, CG8841, CG8892,
CG9004, CG9147, CG9184, CG9338, CG9356, CG9399, CG9467, CG9471, CG9498, CG9522, CG9586, CG9641, CG9662, CG9667, CG9706, CG9743, CG9776, CG9849, CG9890, CG9921, CG9948, CG9981, CG9992, Charon, chb,
Chchd2, Chd1, CheA56a, CHES-1-like, chif, CHMP2B, chn, Chro, Cht11, Cht7, CIA30, Ciao1, cindr, CkIalpha, Clp, clu, cm, cmet, CNBP, cnc, Cnep1r2, CngA, cnir, cnn, cno,
Cnx99A, conv, Coq3, Coq4, Coq7, Cow, Cox17, COX5B, COX8, Cp190, cpo, Cpsf100, CR15345, CR42875, Csl4, CSN5, Ctf4, ctp, cuff, CycE, Cyp310a1, Cyp6u1, Cyt-c1L, D19B, Dap160,
Daxx, Dci, dco, DEF8, deltaCOP, Df31, Dg, Dh31-R, Dhod, Dhps, dia, Dic1, didum, DIP2, Dlc90F, dlg1, dlp, dnc, Doa, Dp, dpa, DPCoAC, Dph1, Dpit47, Dpm2,
Dpp10, dpr14, dpr20, Drat, drn, ds, dsd, Dsp1, DUBAI, dup, Dus2, Dus3, dUTPase, Dys, Dysb, E(spl)mdelta-HLH, E(z), E23, ed, eEF1gamma, eIF1, eIF2Bbeta, eIF4EHP, eIF6, Eip75B,
elav, elm, EloA, EloB, Elp5, Elp6, Elys, EMC6, Eno, Ent2, Eogt, Ercc1, eRF1, ERR, Ets96B, Faf2, FBgn0001974, FBgn0026370, FBgn0028336, FBgn0033356, FBgn0036999, FBgn0037010, FBgn0052226, FBgn0053199, FBgn0086031,
FBgn0086082, FBgn0259234, FBgn0259700, FBgn0259704, FBgn0259705, FBgn0264816, FBgn0265180, FBgn0265189, FBgn0265190, FBgn0265191, Fbw5, Fbxl4, Fem-1, Fer1HCH, Fer2LCH, Fhos, Fkbp14, fl(2)d, fliI, Fntb, fok, for, fray, frc, frj,
fs(1)h, fsd, Fsn, FucTB, Fur1, fws, Galk, gammaTub23C, Gapdh2, garz, Gas41, GatA, gb, Gbs-70E, GCC185, gce, Gcn5, GCS2beta, Gdap2, Gga, GIIIspla2, GILT2, gish, Gk1, GlcT,
Glo1, Glyp, Gmd, Gmppa, goe, Golgin97, Gorab, Gpdh1, Gprk2, Grip71, gro, Gs2, GstE13, gukh, gw, gwl, Gyc76C, Hakai, Hap40, Hat1, hdm, heix, Helz, Hem, HemK2,
Herp, Hexo2, hfw, Hibch, hid, His2Av, Hmbs, Hmg-2, HmgZ, Hmt4-20, Hmu, HP4, Hpf1, hpo, HPS1, Hr96, Hrd3, Hs2st, Hs3st-A, Hs6st, Hsc70-4, Hsc70-5, Hsp26, Hsp27, Hsp83,
htk, Icmt, Ide, Idh3b, Idh3g, IFT52, IleRS, Ing5, Ino80, InR, IntS10, IntS4, IntS6, IntS9, Inx7, Ip6k, Irbp, Irbp18, ITP, jar, jigr1, JMJD6, JMJD7, Jwa, Kah,
Kal1, Kank, Kap-alpha3, Kap3, Karl, Karybeta3, kibra, Klc, KLHL18, Kmn2, Kpc1, Krn, l(1)G0320, l(2)37Bb, l(2)gd1, l(2)k01209, l(2)k09848, l(3)05822, l(3)72Dn, l(3)L1231, l(3)psg2, lama, Lamtor3, LanB2, Lap1,
larp, Larp7, Ldh, Lectin-galC1, levy, lig, lilli, lin-52, Lip4, Liprin-beta, Lipt1, lmgA, lmgB, Lmpt, lncRNA:CR31044, lncRNA:CR31840, lncRNA:CR32660, lncRNA:CR33218, lncRNA:CR34335, lncRNA:CR42657, lncRNA:CR42794, lncRNA:CR42862, lncRNA:CR43144, lncRNA:CR43287, lncRNA:CR43301,
lncRNA:CR43399, lncRNA:CR43650, lncRNA:CR43704, lncRNA:CR43716, lncRNA:CR43963, lncRNA:CR44149, lncRNA:CR44222, lncRNA:CR44331, lncRNA:CR44339, lncRNA:CR44366, lncRNA:CR44392, lncRNA:CR44498, lncRNA:CR44503, lncRNA:CR44619, lncRNA:CR44651, lncRNA:CR44723, lncRNA:CR44761, lncRNA:CR44810, lncRNA:CR44828, lncRNA:CR44868, lncRNA:CR44895, lncRNA:CR44966, lncRNA:CR45168, lncRNA:CR45196, lncRNA:CR45251,
lncRNA:CR45321, lncRNA:CR45345, lncRNA:CR45444, lncRNA:CR45541, lncRNA:CR45595, lncRNA:CR45643, lncRNA:CR45650, lncRNA:CR45668, lncRNA:CR45808, lncRNA:CR45906, lncRNA:CR46036, lncRNA:flam, lncRNA:Hsromega, loj, Lon, LPCAT, Lpin, lqfR, LRP1, M1BP, mAcon1, Mad, magu, Mal-A5, mars,
Mau2, Max, mbc, MBD-like, mbl, Mcad, Mcm2, MED15, MED17, MED25, MED27, MED30, MED6, mei-41, Men-b, Mer, MESR4, Mettl2, Mettl5, Mfe2, MFS10, MFS15, MFS18, mgr, Mgstl,
Mic26-27, Mical, MICAL-like, MICU3, mir-2491, mir-375, mir-4981, Miro, Mkk4, Mkp, Mkp3, mlt, Mnat9, Mnt, Mob2, Moe, Mon1, moody, Mppe, mrj, mrn, MRP, mRpL20, mRpL23, mRpL24,
mRpL32, mRpL34, mRpL37, mRpL4, mRpL41, mRpS10, mRpS2, mRpS23, mRpS7, mrt, Mrtf, mrva, Msh6, msi, msk, Msp300, Msr-110, Mtap, Mtch, mtd, mthl1, mthl5, Mtl, mTor, mts,
mtSSB, Mur2B, mus301, mus312, muskelin, Muted, mxc, Myo95E, MYPT-75D, mys, Naa80, NaCP60E, nan, Naus, NC2alpha, Nct, ND-42, ND-ASHI, ND-MNLL, ND-MWFE, Ndf, Ndfip, Neb-cGP, nebu, nej,
Nelf-E, Nepl19, Nepl20, Nhe3, NHP2, ninaG, NiPp1, NK7.1, nkd, Non2, Nopp140, Nrx-1, Ns2, ntc, NTPase, Nuak, Nubp2, nuf, Nup133, Nup160, Nup37, Nup93-2, Nup98-96, nxf4, Oatp30B,
Obp99b, Or88a, Or9a, orb, org-1, osi, osp, OtopLa, out, oxt, p115, p38a, P58IPK, P5cr, Pal1, PAN3, papi, PAPLA1, par-6, pasi1, Pax, pbl, Pbp95, PCB, pck,
Pde6, pdgy, Pdhb, Pdp, Pdrg1, pds5, Pdss2, pes, Pex10, Pex11ab, Pex11c, Pex13, Pex14, Pex16, Pex6, Pfdn6, Pfrx, PGAP2, Pgk, Pgm1, PGRP-LB, PGS1, ph-d, ph-p, PHDP,
Phf5a, phr6-4, Phs, Phyhd1, pico, Piezo, PIG-A, PIG-C, PIG-F, PIG-G, PIG-L, PIG-M, PIG-Q, PIG-U, pigs, Pih1D1, Pino, pins, Pis, Pld3, PlexA, Pmm2, PNPase, pns, pod1,
PolD2, Polr2B, Polr2F, Polr2H, Pomp, pont, Pop2, POSH, Poxm, PPO3, prage, pre-mod(mdg4)-AB, pre-mod(mdg4)-AD, pre-mod(mdg4)-AE, pre-mod(mdg4)-C, pre-mod(mdg4)-E, pre-mod(mdg4)-U, pre-mod(mdg4)-V, pre-mod(mdg4)-W, pre-mod(mdg4)-X, pre-mod(mdg4)-Y, Prp31, prtp, Prx6a, psidin,
psq, pths, Ptp36E, Ptpa, Ptpmeg2, PTPMT1, pum, puml, px, Pyroxd1, pyx, qless, r2d2, Rab18, Rab39, Rab3GAP1, Rab40, Rab5, RabGGTa, RabGGTb, Rack1, Rad60, RagA-B, Ranbp21, RanGAP,
RapGAP1, Ras85D, RasGAP1, rau, Rbbp5, Rbf2, Rbp1, Rbsn-5, Rcd4, Rcd5, rdgC, Rdh1, rdx, Reck, RecQ5, ReepA, Reg-5, Regnase-1, regucalcin, Reph, Reps, REPTOR, retm, Rev1, Rgl,
rho-7, RhoBTB, RhoGAP16F, RhoGAP19D, RhoGAP71E, RhoGAP93B, RhoGDI, RhoGEF2, RhoGEF4, RIC-3, Rint1, Ripalpha, Rlb1, RluA-1, Rme-8, Rnp4F, RnrS, Root, row, RPA1, Rpe, RpL11, RpL14, RpL17, RpL18A,
RpL22, RpL23, RpL23A, RpL24, RpL28, RpL32, RpL34b, RpL35, RpL41, RpL7, RpLP0-like, Rpn3, Rpn5, Rpp14a, RpS10b, RpS16, RpS20, RpS21, RpS25, RpS27, RpS28b, RpS3A, RpS4, RpS5a, Rrp1,
Rrp40, Rsbp15, Rtca, Rtel1, Rtnl1, SA1, SAK, Sarm, Sbat, sbb, scaRNA:MeU1b-A234, scaRNA:MeU5-C46, scat, SCCRO4, schlank, scny, Sdb, sdk, sds22, sea, Sec61alpha, Seipin, senju, SerRS, Sesn,
Setd3, Setx, sff, Sfmbt, Sfp26Ad, sgg, sgll, shep, shop, shot, sick, SIDL, Sirt6, Sk2, skd, Ski6, SkpA, sky, SLC5A11, SLIRP1, SLIRP2, sloth1, sloth2, sls, slv,
sm, SMC2, SMC6, Smg5, Smyd3, Snap29, Snapin, SNF4Agamma, snoRNA:abba-a, snoRNA:Irbp-a, snoRNA:Me18S-A469, snoRNA:Me18S-G1358a, snoRNA:Me18S-U1356a, snoRNA:Me28S-G2173, snoRNA:Me28S-G3255a, snoRNA:Or-aca5, snoRNA:Or-CD11a, snoRNA:Or-CD11b, snoRNA:Or-CD11c, snoRNA:Psi18S-1295, snoRNA:Psi28S-1175a, snoRNA:Psi28S-1232, snoRNA:Psi28S-2444, snoRNA:Psi28S-2562, snoRNA:Psi28S-2949,
snoRNA:Psi28S-3327a, snoRNA:U49:66Da, snoRNA:U49:66Db, Snrk, snRNP-U1-C, SNRPG, Snx21, Sodh2, Son, sotv, Sou, Sox14, SoYb, sp3, spas, spi, spidey, spn-A, Spn88Eb, spoon, spri, Spt6, Sptr, Sptz, sqh,
Src64B, Srp14, SrpRbeta, Sry-delta, Ssl1, SsRbeta, sti, Stt3A, sty, Su(P), Su(z)12, subdued, Sur-8, sut1, SuUR, Svil, svr, sw, swa, Sys1, Syx1A, Syx4, tacc, Taf2, Taf4,
Taf5, tai, tamo, Tango2, tank, Tapdelta, TBC1D23, TBC1d7, Tbcd, Tcs5, tefu, TfIIB, TH1, THG, Timp, tin, Tina-1, Tmem18, Tmem63, Tmf, Tmx3, Tnpo-SR, Tob, Toll-7, Tom7,
Top1, tou, TP53INP, TppII, Tpst, Traf6, tral, TRAM, Treh, trio, Trmt6, tRNA:His-GTG-1-2, tRNA:His-GTG-1-3, tRNA:Leu-TAA-2-1, tRNA:Trp-CCA-2-2, tRNA:Tyr-GTA-1-7, tRNA:Tyr-GTA-1-8, tRNA:Val-TAC-1-1, Trp1, Trpm, Try29F, Tsf2, Tsp29Fb, Tsp3A, Tsp42Eg,
Tsp42El, Tsp42Eq, Tsp42Er, Tsp5D, tst, Ttc1, tth, TTLL12, ttv, tty, tum, Tusp, tutl, tweek, twf, twz, tzn, U2af50, Uba2, Uba3, UbcE2M, Ucp4A, Ufc1, Ufd4, Ufsp1,
Ugalt, Uhg4, Uhg8, unc-119, unc-5, Unc50, uno, Unr, usp, Usp20-33, ver, Vha100-2, Vha16-1, Vha16-5, Vha68-1, VhaM9.7-b, Vinc, Vlet, Vps15, Vps33B, Vps36, Vps50, vri, wac, wda,
wdb, Wdr37, wfs1, wmd, Wnt6, wrd, wtrw, X11L, Xbp1, Xe7, Xpc, yin, Ykt6, Ype, Z600, Zaf1, zf30C, Zfrp8, Zn72D, ZnT49B, ZnT63C, Zw

Factor: GLS (Glutaminase)
